Organism: Homo sapiens
Source: Enrichr library Human Phenotype Ontology
Set type: genes associated with a phenotype
Resource: http://www.human-phenotype-ontology.org/

Genes (10):
- ABCD3 (ATP binding cassette subfamily D member 3)
- FAM20C (FAM20C golgi associated secretory pathway kinase)
- FGFR1 (fibroblast growth factor receptor 1)
- FGFR2 (fibroblast growth factor receptor 2)
- IL11RA (interleukin 11 receptor subunit alpha)
- MEGF8 (multiple EGF like domains 8)
- PEX1 (peroxisomal biogenesis factor 1)
- PEX5 (peroxisomal biogenesis factor 5)
- RECQL4 (RecQ like helicase 4)
- TWIST1 (twist family bHLH transcription factor 1)

Gene set: Turricephaly (HP:0000262)
